Organism: Homo sapiens
Source: Gene Ontology annotations
Aspect: molecular function
Evidence codes: EXP inferred from experiment; IBA biological aspect of ancestor; IDA direct assay; IEA electronic annotation; IMP mutant phenotype

Genes annotated directly (1):
- BLVRB (biliverdin reductase B): enables, EXP PMID:10620517; IDA PMID:11224564; EXP PMID:18241201; IMP PMID:27207795; 2 more

GO term: riboflavin reductase (NADPH) activity
Catalysis of the reaction: reduced riboflavin + NADP+ = riboflavin + NADPH + 2 H+.
Identifier: GO:0042602
Synonyms: NADPH-riboflavin oxidoreductase activity
Parent terms: is a riboflavin reductase [NAD(P)H] activity
